Gene set: Abnormal CD8-positive, Alpha-Beta Cytotoxic T Cell Morphology MP:0002436
Species: Mus musculus
Database: Enrichr library MGI Mammalian Phenotype Level 4 2024
Set type: genes associated with a phenotype
Resource: http://www.informatics.jax.org/

Genes (12):
- Psmb9 (proteasome (prosome, macropain) subunit, beta type 9 (large multifunctional peptidase 2))
- Dock2 (dedicator of cyto-kinesis 2)
- Themis (thymocyte selection associated)
- Psmb10 (proteasome (prosome, macropain) subunit, beta type 10)
- B2m (beta-2 microglobulin)
- Cytip (cytohesin 1 interacting protein)
- Lgals3 (lectin, galactose binding, soluble 3)
- Mbd2 (methyl-CpG binding domain protein 2)
- Nkg7 (natural killer cell group 7 sequence)
- Serpinb9 (serine (or cysteine) peptidase inhibitor, clade B, member 9)
- Tbx21 (T-box 21)
- Slc39a3 (solute carrier family 39 (zinc transporter), member 3)
